# AR 35413990 ChIP-Seq Human ARposCRProstateCancer

Organism: Homo sapiens
Source: Enrichr library ChEA 2022
Set type: target genes near binding peaks of a transcription factor in ChIP experiments
Resource: https://maayanlab.cloud/chea3/

Genes (594):
AARS2 ABCA10 ABCB9 ABCC11 ABLIM1 ACBD6 ACMSD ACOT7 ACR ACSF3 ADCY3 ADCY5 ADCY6 ADD3 ADGRL2 ADORA1 AGXT AIF1L AIFM2 ALPK1 AMBRA1 AMN1 AMPD3 ANK1 ANKRD1
ANKRD42 ANKRD53 ANKS3 ANKUB1 ANO4 AOPEP AOX1 ARG1 ARHGAP42 ARHGEF10L ARHGEF4 ARID5B ARL14 ARMC8 ARRDC1 ASXL1 ATL1 ATM ATP1B4 ATP6V0A1 ATXN7L2 AXDND1 AZIN2 B3GNT5 BATF3
BCAR1 BCAR3 BCAS4 BCAT1 BCL2L15 BCL9 BDNF BEST2 BFSP1 BICD1 BIN1 BMP2 BMPR1A BNC2 BRD10 BRINP3 CA14 CACHD1 CACNA1A CALHM3 CAMKK1 CAPN2 CAST CASTOR1 CATIP
CAVIN4 CCDC102B CCDC61 CCDC62 CCDC66 CCDC68 CCDC86 CCDC88C CCDC9B CCT8 CD59 CD82 CDC73 CDK13 CDK15 CEP192 CEP250 CEP290 CEP57L1 CERKL CFAP20 CHD1 CHEK1 CHIC2 CHKA
CIPC CISD3 CITED2 CLASP1 CLDN8 CLK4 CLPSL2 CLSTN3 CMTM1 COL9A3 COPS3 CP CPEB1 CREB3L2 CREM CRYM CSN3 CWC25 CXCL8 CYP51A1 DAGLB DAPL1 DCAF8 DCLK1 DCXR
DDI2 DDX46 DEAF1 DEFB131B DENND2B DENND6B DHRS13 DHRS9 DIP2B DIPK1A DIPK2A DIS3L DLG2 DNAJB5 DNMBP DOCK4 DRD2 DSE DUSP23 EBAG9 EBI3 EDN2 EFCAB9 EFNA3 EFR3A
EGFLAM EHBP1 EIF2AK3 EIF5B EIPR1 EML6 ENPP3 EPC2 EPN2 EPS8L2 ERCC4 ESR2 ESYT2 ETNK2 ETV1 EVA1C EXOSC9 F13A1 F5 FAH FAM107B FAM135A FAM13A FAM13B FAM169A
FAM193B FAM78A FAP FASTKD1 FER1L6 FGB FGD4 FGGY FHAD1 FMN1 FOXA1 FOXO3 FOXP1 FOXR2 FOXRED2 FRK FUS FXYD5 GAB2 GABRB3 GALNT13 GALNT18 GAPVD1 GBP2 GFAP
GIPC1 GJA1 GK GLI2 GLI3 GLIS3 GLT8D2 GLUL GNG13 GOLGB1 GOLPH3 GRAMD2B GRB10 GREB1 GUCA2A GUK1 GULP1 GZMA H2AZ2 H4C6 HBB HDC HEATR6 HECTD1 HELZ
HELZ2 HEMK2 HEXIM1 HHAT HHIPL2 HIPK1 HIVEP3 HLCS HMGA2 HMGN1 HNF4G HNRNPF HOXB13 HP1BP3 HPCAL1 HRCT1 HRG HSPB3 HYDIN IFITM10 IFRD1 IL10 IL11RA IL9 IP6K3
IPO5 ISX ITGB2 ITIH4 JARID2 KBTBD12 KBTBD7 KCNC4 KCNH2 KCNJ16 KCNJ4 KCTD3 KDM3B KDM4C KIAA0408 KIF17 KIF25 KLF15 KLF5 KLHDC4 KPNA1 KRT20 KRT6A KRT79 KRTAP10-7
KRTAP13-4 KRTAP2-1 KRTAP2-2 KRTAP3-1 KRTAP3-2 KRTAP4-8 KYNU LARP1B LCN10 LCN2 LDB3 LHFPL2 LIPH LMNTD1 LMO3 LNPK LOC728743 LTBP3 MAML3 MAN1A2 MAP3K21 MAP3K6 MAP3K7CL MAP3K9 MAPRE2
MAST2 MBNL2 MC5R MCCC2 MCFD2 MED24 METTL15 MICAL2 MID1 MITF MKNK2 MLH3 MLIP MME MMS19 MON1B MPDZ MPP1 MRO MT1A MTURN MYCBP2 MYH10 MYH9 MYLK
MYLK3 MYO18A MYT1 NAPEPLD NDST1 NDUFAF7 NEB NELL2 NEMF NFE2L1 NFKB1 NHSL1 NID1 NKAIN3 NNMT NPLOC4 NRG1 NRIP1 NRXN3 NT5DC3 NTN4 NUB1 NUDT17 NUDT5 NUP214
NUP43 OCIAD2 OR13G1 OR1L1 OR6A2 OSBPL5 OXR1 OXTR PADI1 PALM PAPLN PARP14 PCNX1 PCYOX1L PEAK3 PER1 PGAP1 PGS1 PHF8 PHYHD1 PIK3C2B PIP4P2 PLAT PLEKHA5 PLEKHA7
PLEKHG1 PLEKHS1 POLI POLR1D POU5F1 PPM1N PPP2R3A PRCD PRDM1 PRIM1 PRPF40B PRR16 PRR5L PRRC2B PSEN1 PSKH2 PSORS1C1 PSRC1 PTCHD4 QTMAN R3HDM2 RAB20 RAB3GAP1 RAD52 RAD9A
RAET1E RALA RAP1A RASA3 RASGRF2 RBFOX2 RBM41 RC3H2 RCL1 RDH16 RELB RETREG1 REV3L RGMB RGS12 RHNO1 RIN2 RNASE8 RNF150 RNF168 RNF216 ROS1 RPAP1 RSPH3 RSPH6A
RTKN2 RTTN RUBCNL RUNX1 SAA1 SAFB2 SAMD4A SCGB1C1 SCML2 SCN5A SCNN1A SCRN3 SCUBE2 SDC4 SDCBP2 SELPLG SEMA3C SEMA5B SEPTIN4 SEPTIN9 SERAC1 SETD9 SFI1 SFN SIAH1
SLC13A3 SLC14A2 SLC20A2 SLC25A45 SLC26A4 SLC30A5 SLC37A4 SLC3A1 SLC3A2 SLC41A3 SLC45A4 SLC46A3 SLC47A1 SLC49A3 SLC8A1 SLCO1B3 SMAD4 SMAD7 SMARCD2 SMIM3 SMYD2 SOCS2 SORT1 SOS1 SPAAR
SPATS1 SPG7 SPINDOC SPRED1 SPRED2 SPTBN1 SRBD1 SRSF3 SS18L1 SSB SSH1 SSTR4 ST3GAL4 STARD13 STAT3 STIL STX1A SULT6B1 SUPT6H SWT1 SYBU SYN3 SYNPO SYT12 SYT8
TAFA2 TANC1 TANK TASOR TBC1D21 TCHH TECTA TENT4B TES TEX101 THOC2 TIMP2 TJAP1 TLCD4 TLN2 TLR3 TMEM100 TMEM131L TMEM179B TMEM215 TMEM245 TMEM53 TMEM68 TMEM92 TMOD3
TMPRSS6 TMT1B TMX4 TNFSF15 TNFSF18 TNIK TNIP3 TNRC6C TNS1 TNS2 TPCN1 TPRG1 TRAF1 TRAF5 TRAPPC3L TREX1 TRIB1 TRIM47 TRIM54 TRIML1 TRPM1 TSPYL2 TWF1 TXLNA TXNIP
UBAC2 UBE2G2 UBR2 UBR4 UNC80 UPB1 UQCC1 USP32 USP40 USP48 USP54 UTRN VASN VAV2 VCAM1 VEPH1 VGLL4 VIRMA VXN WASF2 WBP1L WDFY1 WDR81 WNT7B WWC1
WWP2 WWTR1 XXYLT1 YBX2 YWHAE ZBED8 ZC3H11A ZC3H7A ZDHHC24 ZFAT ZFP36 ZMAT2 ZMYND8 ZNF488 ZNF507 ZNF592 ZNF624 ZNF653 ZNF75A

Study: PMID:35413990
